# progressive external ophthalmoplegia

Organism: Homo sapiens
Source: Harmonizome dataset HPO Gene-Disease Associations
Set type: phenotype
Association: gene-phenotype associations by mapping disease genes to disease phenotypes
Measurement: association by data aggregation

Genes (10):
APTX, MGME1, OPA1, POLG, POLG2, RRM2B, SLC25A4, TWNK, TYMP, VARS2

Link: http://compbio.charite.de/hpoweb/showterm?id=HP:0000590
